# SWI/SNF complex

Organism: Rattus norvegicus
Source: Gene Ontology annotations
Aspect: cellular component
Evidence codes: IBA biological aspect of ancestor; IDA direct assay; IEA electronic annotation; ISO sequence orthology

A SWI/SNF-type complex that contains 8 to 14 proteins, including both conserved (core) and nonconserved components; contains the ATPase product of the yeast SNF2 or mammalian SMARCA4/BAF190A/BRG1 gene, or an ortholog thereof.

Genes annotated directly (6):
- Actl6b (actin-like 6B): part of, IBA; ISO
- Smarce1 (SWI/SNF related BAF chromatin remodeling complex subunit E1): part of, IBA; ISO
- Smarca4 (SWI/SNF related BAF chromatin remodeling complex subunit ATPase 4): part of, IDA PMID:9001244; ISO
- Smarcb1 (SWI/SNF related BAF chromatin remodeling complex subunit B1): part of, ISO
- Pbrm1 (polybromo 1): part of, ISO
- Bicral (BICRA like chromatin remodeling complex associated protein): part of, ISO

Genes annotated directly: part of, IEA; ISO (13):
- Bcl11a (BCL11 transcription factor A)
- Arid1b (AT-rich interaction domain 1B)
- Arid1a (AT-rich interaction domain 1A)
- Smarcc2 (SWI/SNF related BAF chromatin remodeling complex subunit C2)
- Brd9 (bromodomain containing 9)
- Bcl11b (BCL11 transcription factor B)
- Actl6a (actin-like 6A)
- Ss18 (SS18 subunit of BAF chromatin remodeling complex)
- Smarca2 (SWI/SNF related BAF chromatin remodeling complex subunit ATPase 2)
- Bcl7a (BAF chromatin remodeling complex subunit BCL7A)
- Bcl7c (BAF chromatin remodeling complex subunit BCL7C)
- Arid2 (AT-rich interaction domain 2)
- Bcl7b (BAF chromatin remodeling complex subunit BCL7B)

Genes annotated directly: part of, IBA; IEA; ISO (5):
Smarcd3 Smarcd2 Bicra Smarcc1 Smarcd1

Identifier: GO:0016514
Synonyms: SWI-SNF complex
Parent terms: is a SWI/SNF superfamily-type complex
